GO term: positive regulation of endocytic recycling
Species: Drosophila melanogaster
Database: Gene Ontology annotations
Description: Any process that activates or increases the frequency, rate or extent of endocytic recycling.
Identifier: GO:2001137
Parent terms: is a positive regulation of intracellular transport; is a regulation of endocytic recycling
Regulates: positively regulates endocytic recycling
Aspect: biological process
Evidence codes: IGI genetic interaction

Genes annotated directly (1):
- Osi17 (Osiris 17): involved in, IGI with Rab5 (has input mys; part of positive regulation of cell-cell adhesion mediated by integrin) PMID:38367779
